# absent ultimobranchial body

Organism: Mus musculus
Source: Mouse Genome Informatics, Mammalian Phenotype annotations of single-gene genotypes

absence of the outpocketing of the caudal-most branchial pouch of the embryo (interpreted as a fifth pouch in human or as the ventral component of the fourth pouch in mouse) that fuses with the thyroid diverticulum, ultimately giving rise to calcitonin-producing parafollicular cells (aka C-cells) which function in calcium homeostasis; in most mammals, these parafollicular cells fully disperse with the endodermally derived follicular cells of the thyroid by birth

Genes whose perturbation gives this phenotype (3):
- Pax9 (paired box 9): Pax9<tm1Rbal>/Pax9<tm1Rbal> PMID:9732271
- Tbx1 (T-box 1): Tbx1<tm1Bem>/Tbx1<tm1Bem> PMID:15190012
- Pax3 (paired box 3): Pax3<Sp-1H>/Pax3<Sp-1H> PMID:2619088

Identifier: MP:0004914
Synonyms: absent corpus ultimopharyngeum; absent postbranchial body; absent telobranchial body; absent telopharyngeal body; absent ultimobranchial gland; absent ultimopharyngeal body
Parent terms: is a abnormal ultimobranchial body morphology
